# Cannabinoid Hyperemesis Syndrome

Organism: Homo sapiens
Source: Rat Genome Database disease ontology annotations
Evidence codes: IAGP association of genotype and phenotype

This is a disease that affects people who use cannabis (marijuana) long-term. Cannabinoid Hyperemesis Syndrome (CHS) involves frequent, severe nausea and vomiting.

Genes annotated directly (1):
- TRPV1 (transient receptor potential cation channel subfamily V member 1): IAGP PMID:34227878

Shown not to apply (1):
- TRPV1 : no association, IAGP PMID:34227878

Identifier: DOID:9009329
Synonyms: CHS
Parent terms: is a cannabis dependence; is a cannabis abuse
